hereditary spastic paraplegia 11
Rattus norvegicus, Alliance of Genome Resources disease annotations

A hereditary spastic paraplegia that has material basis in mutation in the SPG11 gene on chromosome 15q21.

Identifier: DOID:0110764
Synonyms: autosomal recessive spastic paraplegia 11; autosomal recessive spastic paraplegia complicated with thin corpus callosum; autosomal recessive spastic paraplegia type 11; autosomal recessive spastic paraplegia with mental impairment and thin corpus callosum; Hsp-Tcc; Nakamura-Osame syndrome
Parent terms: is a autosomal recessive disease; is a intellectual disability; is a syndrome; is a hereditary spastic paraplegia; is a Agenesis of Corpus Callosum
Evidence codes: IEA electronic annotation

Associated genes (1):
- Spg11 (SPG11 vesicle trafficking associated, spatacsin): implicated via orthology, IEA based on SPG11 (Hsa), Spg11 (Mmu)
